Organism: Caenorhabditis elegans
Source: Gene Ontology annotations
Aspect: molecular function
Evidence codes: IBA biological aspect of ancestor; ISS sequence or structural similarity

Genes annotated directly (5):
- cpb-1 (Cytoplasmic polyadenylation element-binding protein 1): enables, IBA
- cpb-2 (Cytoplasmic polyadenylation element-binding protein 2): enables, IBA
- cpb-3 (Cytoplasmic polyadenylation element-binding protein 3): enables, IBA
- eef-1A.1: enables, ISS PMID:12102560
- eef-1A.2: enables, ISS PMID:12102560

GO term: translation factor activity, RNA binding
Functions during translation by binding to RNA during polypeptide synthesis at the ribosome.
Identifier: GO:0008135
Parent terms: is a translation factor activity
